# Spinal_cord (part 3 of 4)

Organism: Homo sapiens
Source: Enrichr library Jensen TISSUES
Set type: genes or proteins expressed in a tissue or cell type
Resource: http://tissues.jensenlab.org/

Genes, continued:
MOB4, MOBP, MOCOS, MOCS1, MOCS2, MOCS3, MOG, MOGAT3, MOGS, MOK, MON1A, MON1B, MON2, MORC2, MORC4, MORF4L1, MORF4L2, MOSPD2, MOSPD3, MOV10, MPC1, MPC2, MPDU1, MPDZ, MPEG1,
MPHOSPH10, MPHOSPH6, MPHOSPH8, MPHOSPH9, MPI, MPIG6B, MPLKIP, MPO, MPP1, MPP2, MPP3, MPPE1, MPPED2, MPRIP, MPST, MPV17, MPV17L2, MPZ, MPZL1, MPZL2, MRAS, MRC1, MRC2, MRFAP1, MRFAP1L1,
MRGPRF, MRI1, MRM1, MRM2, MRNIP, MRO, MROH1, MROH2A, MROH9, MRPL1, MRPL10, MRPL11, MRPL12, MRPL14, MRPL16, MRPL17, MRPL18, MRPL19, MRPL2, MRPL20, MRPL21, MRPL22, MRPL23, MRPL24, MRPL28,
MRPL3, MRPL32, MRPL33, MRPL34, MRPL35, MRPL36, MRPL37, MRPL38, MRPL39, MRPL4, MRPL40, MRPL41, MRPL42, MRPL45, MRPL46, MRPL47, MRPL48, MRPL49, MRPL50, MRPL51, MRPL52, MRPL53, MRPL54, MRPL55, MRPL57,
MRPL58, MRPL9, MRPS10, MRPS11, MRPS12, MRPS14, MRPS15, MRPS17, MRPS18A, MRPS18B, MRPS2, MRPS21, MRPS22, MRPS23, MRPS24, MRPS25, MRPS26, MRPS27, MRPS28, MRPS30, MRPS31, MRPS33, MRPS34, MRPS35, MRPS5,
MRPS6, MRPS7, MRPS9, MRRF, MRS2, MRTFA, MRTFB, MRTO4, MS4A6A, MS4A7, MSANTD3-TMEFF1, MSANTD4, MSH2, MSH3, MSH5, MSH6, MSI1, MSI2, MSL2, MSL3, MSLNL, MSMO1, MSN, MSR1, MSRA,
MSRB1, MSRB2, MST1, MSTO1, MSX2, MT-ATP6, MT-ATP8, MT-CO1, MT-CO2, MT-CO3, MT-CYB, MT-ND1, MT-ND2, MT-ND3, MT-ND4, MT-ND5, MT1A, MT1E, MT1G, MT1M, MT1X, MT2A, MT3, MTA1, MTA2,
MTA3, MTAP, MTARC1, MTARC2, MTCH1, MTCH2, MTCL1, MTCL2, MTCL3, MTCP1, MTDH, MTERF4, MTF2, MTFMT, MTFP1, MTFR1L, MTG1, MTG2, MTHFD1, MTHFD1L, MTHFD2, MTHFR, MTIF2, MTIF3, MTM1,
MTMR1, MTMR10, MTMR11, MTMR12, MTMR14, MTMR2, MTMR3, MTMR4, MTMR6, MTMR7, MTMR9, MTNAP1, MTO1, MTOR, MTPAP, MTPN, MTR, MTRES1, MTREX, MTRF1L, MTRFR, MTRR, MTSS1, MTSS2, MTTP,
MTURN, MTUS1, MTX1, MTX2, MTX3, MUC1, MUC16, MUC2, MUC4, MUC7, MUL1, MUM1, MUS81, MUSK, MUSTN1, MUTYH, MVB12A, MVB12B, MVD, MVK, MVP, MX1, MX2, MXD3, MXD4,
MXI1, MXRA7, MXRA8, MYADM, MYBBP1A, MYBL1, MYBPC1, MYBPC2, MYC, MYCBP2, MYCN, MYD88, MYDGF, MYEF2, MYF5, MYF6, MYG1, MYH1, MYH10, MYH11, MYH13, MYH14, MYH2, MYH3, MYH6,
MYH7, MYH7B, MYH8, MYH9, MYL1, MYL11, MYL12A, MYL12B, MYL2, MYL3, MYL6, MYL6B, MYL7, MYL9, MYLK, MYLK2, MYLK3, MYLK4, MYNN, MYO10, MYO15A, MYO15B, MYO18A, MYO1A, MYO1B,
MYO1C, MYO1D, MYO1E, MYO1F, MYO1G, MYO3A, MYO3B, MYO5A, MYO5B, MYO5C, MYO6, MYO7A, MYO9A, MYO9B, MYOC, MYOCD, MYOD1, MYOF, MYOG, MYOM1, MYOM2, MYOM3, MYOZ1, MYPN, MYPOP,
MYRF, MYRFL, MYSM1, MYT1, MZF1, MZT2A, MZT2B, N4BP1, N4BP2, N4BP2L1, N4BP2L2, N4BP3, NAA10, NAA11, NAA15, NAA16, NAA20, NAA25, NAA30, NAA38, NAA40, NAA50, NAA60, NAA80, NAAA,
NAALAD2, NAB1, NAB2, NABP1, NABP2, NACA, NACAD, NACC1, NACC2, NADK2, NADSYN1, NAE1, NAF1, NAGA, NAGK, NAGLU, NAIP, NALF2, NAMPT, NAMPTP1, NANOS1, NANS, NAP1L1, NAP1L2, NAP1L3,
NAP1L4, NAP1L5, NAPA, NAPB, NAPEPLD, NAPG, NAPRT, NARF, NARS1, NARS2, NASP, NAT10, NAT14, NAT9, NAV1, NAV2, NAV3, NAXD, NAXE, NBAS, NBEA, NBEAL1, NBL1, NBN, NBPF3,
NCALD, NCAM1, NCAM2, NCAN, NCAPD2, NCAPH2, NCBP1, NCBP2, NCDN, NCEH1, NCF1, NCF2, NCF4, NCK1, NCK2, NCKAP1, NCKAP1L, NCKAP5L, NCKIPSD, NCLN, NCOA1, NCOA2, NCOA3, NCOA5, NCOA6,
NCOA7, NCOR1, NCOR2, NCS1, NCSTN, NDE1, NDEL1, NDFIP1, NDFIP2, NDN, NDNF, NDP, NDRG1, NDRG2, NDRG3, NDRG4, NDST1, NDST2, NDUFA1, NDUFA10, NDUFA11, NDUFA12, NDUFA13, NDUFA2, NDUFA3,
NDUFA5, NDUFA6, NDUFA7, NDUFA8, NDUFA9, NDUFAB1, NDUFAF2, NDUFAF3, NDUFAF4, NDUFAF6, NDUFAF8, NDUFB1, NDUFB10, NDUFB11, NDUFB2, NDUFB3, NDUFB4, NDUFB5, NDUFB6, NDUFB7, NDUFB8, NDUFB9, NDUFC2, NDUFS1, NDUFS2,
NDUFS3, NDUFS4, NDUFS5, NDUFS6, NDUFS7, NDUFS8, NDUFV1, NDUFV2, NDUFV3, NEB, NEBL, NECAB1, NECAB3, NECAP1, NECAP2, NECTIN1, NECTIN2, NECTIN3, NEDD4, NEDD4L, NEDD8, NEDD9, NEFH, NEFM, NEGR1,
NEK1, NEK11, NEK3, NEK4, NEK6, NEK7, NEK9, NELFA, NELFB, NELFCD, NELFE, NELL2, NEMF, NENF, NEO1, NES, NET1, NETO2, NEURL4, NEXN, NF1, NF2, NFASC, NFAT5, NFATC1,
NFATC2, NFATC3, NFATC4, NFE2L1, NFE2L2, NFIA, NFIB, NFIC, NFIL3, NFIX, NFKB1, NFKB2, NFKBIA, NFKBIB, NFKBID, NFKBIL1, NFKBIZ, NFRKB, NFS1, NFU1, NFX1, NFXL1, NFYA, NFYB, NFYC,
NGDN, NGEF, NGFR, NGLY1, NHEJ1, NHERF1, NHERF2, NHERF4, NHLRC2, NHP2, NHSL1, NIBAN1, NIBAN2, NICN1, NICOL1, NID1, NID2, NIF3L1, NIFK, NIN, NINJ1, NINJ2, NIPA1, NIPA2, NIPAL3,
NIPBL, NIPSNAP1, NIPSNAP2, NIPSNAP3A, NIPSNAP3B, NISCH, NIT1, NIT2, NKAIN2, NKAIN4, NKAP, NKAPD1, NKD1, NKG7, NKIRAS1, NKIRAS2, NKTR, NKX2-2, NKX2-3, NKX6-1, NKX6-2, NLGN1, NLGN2, NLGN3, NLGN4X,
NLGN4Y, NLK, NLN, NLRC4, NLRP1, NLRP2, NLRP8, NLRX1, NMBR, NMD3, NME1, NME1-NME2, NME3, NME4, NME5, NME7, NME8, NMNAT2, NMRAL1, NMRK1, NMT1, NMT2, NNAT, NNMT, NNT,
NOA1, NOAZFP, NOB1, NOG, NOL10, NOL11, NOL12, NOL3, NOL4, NOL4L, NOL6, NOL7, NOL8, NOL9, NOLC1, NOM1, NOMO1, NOMO2, NOMO3, NONO, NOP10, NOP14, NOP2, NOP53, NOP56,
NOP58, NOPCHAP1, NOS1AP, NOS3, NOSIP, NOTCH1, NOTCH2, NOTCH3, NOVA1, NOVA2, NOXO1, NPAS2, NPAS3, NPAT, NPC1, NPC1L1, NPC2, NPDC1, NPEPL1, NPEPPS, NPHP3, NPHS1, NPIPA1, NPL, NPLOC4,
NPM1, NPNT, NPPC, NPR2, NPRL2, NPRL3, NPTN, NPTX1, NPTXR, NQO1, NQO2, NR0B1, NR1D1, NR1D2, NR1H2, NR1H3, NR2C1, NR2C2AP, NR2F1, NR2F2, NR2F6, NR3C1, NR3C2, NR4A1, NR4A2,
NR4A3, NRAS, NRBP1, NRBP2, NRCAM, NRDC, NRDE2, NREP, NRG1, NRG3, NRG4, NRGN, NRIP1, NRIP2, NRIP3, NRM, NRN1, NRP1, NRP2, NRXN1, NRXN2, NRXN3, NSA2, NSD2, NSD3,
NSDHL, NSF, NSFL1C, NSG1, NSG2, NSL1, NSMAF, NSMCE1, NSMCE3, NSMCE4A, NSMF, NSRP1, NSUN2, NSUN4, NSUN5, NSUN6, NSUN7, NT5C, NT5C1A, NT5C2, NT5C3B, NT5DC1, NT5DC2, NT5DC3, NT5E,
NTAN1, NTAQ1, NTF3, NTF4, NTHL1, NTMT1, NTN3, NTN5, NTPCR, NTRK2, NTRK3, NTSR2, NUAK1, NUB1, NUBP1, NUBP2, NUBPL, NUCB1, NUCB2, NUCKS1, NUCLEOLIN, NUDC, NUDCD1, NUDCD2, NUDCD3,
NUDT1, NUDT10, NUDT11, NUDT12, NUDT14, NUDT15, NUDT16, NUDT16L1, NUDT18, NUDT19, NUDT2, NUDT21, NUDT3, NUDT4, NUDT5, NUDT6, NUDT8, NUDT9, NUFIP2, NUMA1, NUMB, NUMBL, NUP107, NUP133, NUP153,
NUP155, NUP160, NUP188, NUP205, NUP210, NUP210L, NUP214, NUP37, NUP43, NUP50, NUP54, NUP58, NUP62, NUP88, NUP93, NUP98, NUS1, NUTF2, NUTM2A, NUTM2F, NVL, NWD1, NWD2, NXF1, NXF2,
NXN, NXPE1, NXPE3, NXPE4, NXPH1, NXPH4, NXT2, NYAP1, NYNRIN, OAF, OARD1, OAS1, OAS2, OAS3, OAT, OAZ1, OAZ2, OBSCN, OBSCN-AS1, OBSL1, OCEL1, OCIAD1, OCIAD2, OCRL, ODAD3,
ODC1, ODF2, ODR4, OFD1, OGA, OGDH, OGDHL, OGFOD1, OGFR, OGFRL1, OGG1, OGN, OGT, OLA1, OLFM1, OLFM2, OLFM4, OLFML1, OLFML2A, OLFML2B, OLFML3, OLIG1, OLIG2, OLR1, OMA1,
OMD, OMG, OPA1, OPA3, OPALIN, OPCML, OPHN1, OPTN, OR10G3, OR10G7, OR10K1, OR1K1, OR1M1, OR2AE1, OR2L13, OR56B4, OR5A1, OR5AU1, OR7A17, OR9A2, ORAI1, ORC1, ORC3, ORC4, ORM1,
ORM2, ORMDL1, ORMDL2, ORMDL3, OS9, OSBP, OSBP2, OSBPL10, OSBPL11, OSBPL1A, OSBPL2, OSBPL3, OSBPL5, OSBPL6, OSBPL7, OSBPL8, OSBPL9, OSCP1, OSER1, OSGEP, OSGIN2, OSM, OSMR, OSR1, OSTC,
OSTF1, OSTM1, OTOF, OTOS, OTUB1, OTUD3, OTUD4, OTUD5, OTUD6B, OTUD7A, OTUD7B, OTULIN, OTULINL, OVOL1, OVOL2, OXA1L, OXCT1, OXCT2, OXNAD1, OXR1, OXSM, OXSR1, OXT, P2RX4, P2RX7,
P2RY1, P2RY12, P2RY13, P2RY6, P4HA1, P4HA2, P4HB, PA2G4, PAAF1, PABIR2, PABIR3, PABPC1, PABPC1L, PABPC1L2A, PABPC1L2B, PABPC3, PABPC4, PABPC5, PABPN1, PABPN1L, PACC1, PACRG, PACRGL, PACS1, PACS2,
PACSIN1, PACSIN2, PACSIN3, PADI1, PADI2, PADI4, PAEP, PAF1, PAFAH1B1, PAFAH1B2, PAFAH1B3, PAFAH2, PAGE1, PAGR1, PAH, PAICS, PAIP1, PAIP2, PAIP2B, PAK1, PAK1IP1, PAK2, PAK3, PAK4, PAK6,
PALD1, PALLD, PALM, PALM2AKAP2, PALMD, PALS1, PALS2, PAM, PAM16, PAMR1, PAN2, PAN3, PANK1, PANK2, PANK3, PANK4, PANX1, PANX2, PAPLN, PAPOLB, PAPOLG, PAPSS1, PAPSS2, PAQR3, PAQR4,
PAQR6, PAQR7, PAQR8, PARD3, PARD3B, PARD6B, PARK7, PARL, PARM1, PARN, PARP1, PARP10, PARP12, PARP14, PARP4, PARP6, PARP8, PARP9, PARS2, PARVA, PARVB, PARVG, PATJ, PATL1, PATZ1,
PAWR, PAX6, PAXBP1, PAXIP1, PAXX, PBDC1, PBLD, PBRM1, PBX1, PBX2, PBX3, PBXIP1, PC, PCBD1, PCBD2, PCBP1, PCBP2, PCBP3, PCBP4, PCCA, PCCB, PCDH1, PCDH10, PCDH11X, PCDH17,
PCDH18, PCDH7, PCDH8, PCDH9, PCDHAC2, PCDHB10, PCDHB12, PCDHB13, PCDHB14, PCDHB15, PCDHB16, PCDHB3, PCDHB4, PCDHB6, PCDHB7, PCDHGC4, PCED1A, PCGF1, PCGF2, PCGF3, PCGF5, PCID2, PCIF1, PCK1, PCK2,
PCLO, PCM1, PCMT1, PCMTD1, PCMTD2, PCNA, PCNP, PCNT, PCNX1, PCNX4, PCOLCE, PCOLCE2, PCP4, PCSK1N, PCSK5, PCSK6, PCSK7, PCYOX1, PCYOX1L, PCYT1A, PCYT1B, PCYT2, PDAP1, PDCD10, PDCD11,
PDCD2, PDCD2L, PDCD4, PDCD5, PDCD6, PDCD6IP, PDCD7, PDCL, PDCL3, PDE12, PDE1A, PDE1B, PDE1C, PDE2A, PDE3A, PDE4A, PDE4B, PDE4D, PDE4DIP, PDE5A, PDE6A, PDE6B, PDE6D, PDE7A, PDE7B,
PDE8A, PDE8B, PDE9A, PDGFA, PDGFB, PDGFRA, PDGFRB, PDGFRL, PDHA1, PDHA2, PDHB, PDHX, PDIA2, PDIA3, PDIA4, PDIA6, PDK1, PDK2, PDK3, PDK4, PDLIM1, PDLIM2, PDLIM3, PDLIM4, PDLIM5,
PDLIM7, PDP1, PDP2, PDPK1, PDPN, PDPR, PDRG1, PDS5A, PDS5B, PDXDC1, PDXK, PDXP, PDYN, PDZD11, PDZD2, PDZD4, PDZD8, PDZRN3, PEA15, PEAK1, PEAR1, PEBP1, PECR, PEDS1, PEF1,
PEG10, PEG3, PELI1, PELI2, PELI3, PELO, PELP1, PEMT, PENK, PEPD, PER1, PER2, PER3, PES1, PEX1, PEX10, PEX11B, PEX13, PEX14, PEX16, PEX19, PEX26, PEX3, PEX5, PEX5L,
PEX6, PF4, PF4V1, PFAS, PFDN1, PFDN2, PFDN4, PFDN5, PFDN6, PFKFB1, PFKFB2, PFKFB3, PFKFB4, PFKL, PFKM, PFKP, PFN1, PFN2, PGA3, PGA4, PGAM1, PGAM2, PGAM4, PGAP1, PGAP2,
PGAP4, PGAP6, PGBD5, PGC, PGD, PGGT1B, PGK1, PGK2, PGLS, PGLYRP2, PGM1, PGM2, PGM2L1, PGM3, PGM5, PGP, PGPEP1, PGRMC1, PGRMC2, PGS1, PHACTR2, PHACTR3, PHAF1, PHAX, PHB1,
PHB2, PHC1, PHC2, PHC3, PHF1, PHF10, PHF11, PHF12, PHF13, PHF14, PHF19, PHF2, PHF20, PHF21A, PHF21B, PHF23, PHF24, PHF3, PHF5A, PHF6, PHF8, PHGDH, PHIP, PHKA1, PHKA2,
PHKB, PHKG1, PHKG2, PHLDA1, PHLDA2, PHLDA3, PHLDB1, PHLDB2, PHLDB3, PHLPP1, PHLPP2, PHPT1, PHRF1, PHYH, PHYHD1, PHYHIP, PHYKPL, PI16, PI4KA, PI4KB, PIANP, PIAS1, PIAS2, PIAS4, PIBF1,
PICALM, PICK1, PID1, PIDD1, PIEZO1, PIEZO2, PIGA, PIGC, PIGF, PIGG, PIGH, PIGK, PIGM, PIGO, PIGQ, PIGR, PIGS, PIGT, PIGU, PIGV, PIGX, PIGZ, PIH1D1, PIK3C2A, PIK3C2B,
PIK3C3, PIK3CA, PIK3CB, PIK3CD-AS1, PIK3CG, PIK3IP1, PIK3R1, PIK3R2, PIK3R3, PIK3R4, PIKFYVE, PILRA, PILRB, PIM1, PIM2, PIN1, PIN4, PINK1, PIP, PIP4K2A, PIP4K2B, PIP4K2C, PIP4P1, PIP4P2, PIP5K1A,
PIP5K1B, PIP5K1C, PIP5KL1, PIPOX, PIR, PIRT, PISD, PITHD1, PITPNA, PITPNB, PITPNC1, PITPNM1, PITRM1, PIWIL2, PIWIL4, PJA1, PJA2, PKD1, PKD2, PKDCC, PKIA, PKIB, PKLR, PKM, PKMYT1,
PKN1, PKN2, PKN3, PKNOX1, PKP2, PKP4, PLA2G12A, PLA2G15, PLA2G2A, PLA2G4C, PLA2G6, PLA2R1, PLAA, PLAAT3, PLAAT4, PLAT, PLAU, PLAUR, PLBD1, PLBD2, PLCB1, PLCB2, PLCB3, PLCD1, PLCD3,
PLCD4, PLCE1, PLCG1, PLCG2, PLCH1, PLCH2, PLCL1, PLCL2, PLCXD3, PLD1, PLD2, PLD3, PLD4, PLD5, PLD6, PLEC, PLEK, PLEKHA1, PLEKHA2, PLEKHA3, PLEKHA4, PLEKHA5, PLEKHA6, PLEKHA7, PLEKHB1,
PLEKHB2, PLEKHF1, PLEKHF2, PLEKHG1, PLEKHG2, PLEKHG3, PLEKHG5, PLEKHH1, PLEKHH2, PLEKHH3, PLEKHJ1, PLEKHM1, PLEKHM2, PLEKHO1, PLEKHO2, PLG, PLGLB1, PLGLB2, PLGRKT, PLIN1, PLIN2, PLIN3, PLIN4, PLLP, PLOD1,
PLOD2, PLOD3, PLP1, PLP2, PLPBP, PLPP1, PLPP3, PLPP5, PLPP7, PLPPR1, PLRG1, PLS1, PLS3, PLSCR1, PLSCR3, PLSCR4, PLTP, PLVAP, PLXDC1, PLXDC2, PLXNA1, PLXNA2, PLXNA3, PLXNA4, PLXNB1,
PLXNB2, PLXNB3, PLXNC1, PLXND1, PM20D2, PMEPA1, PMFBP1, PML, PMM1, PMM2, PMP2, PMP22, PMPCA, PMPCB, PMVK, PNCK, PNISR, PNKD, PNKP, PNMA1, PNMA2, PNMA3, PNMA6A, PNMA8A, PNMA8B,
PNMT, PNN, PNO1, PNP, PNPLA2, PNPLA5, PNPLA6, PNPLA8, PNPO, PNPT1, PNRC1, PNRC2, POC1B, POC5, PODN, PODXL, PODXL2, POFUT1, POFUT2, POFUT3, POFUT4, POGK, POGLUT1, POGLUT2, POGLUT3,
POGZ, POLA1, POLB, POLD1, POLD2, POLD4, POLDIP3, POLE, POLE3, POLE4, POLG, POLH, POLI, POLK, POLL, POLM, POLN, POLQ, POLR1A, POLR1C, POLR1D, POLR1E, POLR1G, POLR2A, POLR2B,
POLR2C, POLR2E, POLR2F, POLR2G, POLR2H, POLR2I, POLR2J, POLR2K, POLR2L, POLR3A, POLR3B, POLR3C, POLR3D, POLR3E, POLR3G, POLR3GL, POLR3H, POLR3K, POLRMT, POM121, POMGNT1, POMGNT2, POMP, POMT1, POMT2,
POMZP3, PON1, PON2, POP7, POPDC1, POPDC2, POPDC3, POR, PORCN, POSTN, POTEB, POTEC, POTEF, POTEG, POTEH, POTEI, POTEJ, POTEM, POU2F1, POU3F1, POU3F4, PP2D1, PPA1, PPA2, PPAN-P2RY11,
PPARD, PPARGC1A, PPARGC1B, PPAT, PPBP, PPCDC, PPCS, PPDPF, PPEF1, PPFIA1, PPFIA2, PPFIA3, PPFIA4, PPFIBP1, PPFIBP2, PPHLN1, PPIA, PPIAL4C, PPIAL4G, PPIB, PPIC, PPID, PPIE, PPIF, PPIG,
PPIH, PPIL1, PPIL2, PPIL3, PPIL4, PPIP5K1, PPIP5K2, PPM1A, PPM1B, PPM1D, PPM1E, PPM1F, PPM1G, PPM1H, PPM1J, PPM1K, PPM1M, PPM1N, PPME1, PPOX, PPP1CA, PPP1CB, PPP1CC, PPP1R10, PPP1R11,
PPP1R12A, PPP1R12B, PPP1R12C, PPP1R13B, PPP1R14A, PPP1R14B, PPP1R14C, PPP1R15A, PPP1R15B, PPP1R16A, PPP1R16B, PPP1R18, PPP1R1A, PPP1R1B, PPP1R2, PPP1R21, PPP1R35, PPP1R36, PPP1R37, PPP1R3A, PPP1R3B, PPP1R3C, PPP1R3D, PPP1R7, PPP1R8,
PPP1R9A, PPP2CA, PPP2CB, PPP2R1A, PPP2R1B, PPP2R2A, PPP2R2B, PPP2R2C, PPP2R2D, PPP2R3A, PPP2R5A, PPP2R5B, PPP2R5C, PPP2R5D, PPP2R5E, PPP3CA, PPP3CB, PPP3CC, PPP3R1, PPP3R2, PPP4C, PPP4R1, PPP4R2, PPP4R3B, PPP4R4,
PPP5C, PPP5D1P, PPP6C, PPP6R1, PPP6R2, PPP6R3, PPRC1, PPT1, PPT2, PPTC7, PPWD1, PPY, PQBP1, PRADC1, PRAF2, PRAM1, PRAMEF1, PRAP1, PRCC, PRCP, PRDM1, PRDM10, PRDM2, PRDM4, PRDM5,
PRDM8, PRDX1, PRDX2, PRDX3, PRDX4, PRDX5, PRDX6, PREB, PRELID3B, PRELP, PREP, PREPL, PREX1, PREX2, PRG4, PRH1, PRICKLE1, PRICKLE4, PRIM1, PRIMA1, PRKAA1, PRKAA2, PRKAB1, PRKAB2, PRKACA,
PRKACB, PRKACG, PRKAG1, PRKAG2, PRKAR1A, PRKAR1B, PRKAR2A, PRKAR2B, PRKCA, PRKCB, PRKCD, PRKCE, PRKCG, PRKCH, PRKCI, PRKCQ, PRKCSH, PRKCZ, PRKD1, PRKD3, PRKDC, PRKG1, PRKG2, PRKRA, PRKRIP1,
PRKX, PRM2, PRMT1, PRMT2, PRMT2IP, PRMT3, PRMT5, PRMT6, PRMT8, PRNP, PROC, PROCA1, PROCR, PRODH, PROK2, PROM2, PROS1, PROSER3, PROX1, PRP4K, PRPF18, PRPF19, PRPF3, PRPF31, PRPF38B,
PRPF39, PRPF4, PRPF40B, PRPF6, PRPF8, PRPH, PRPS1, PRPS1L1, PRPS2, PRPSAP1, PRPSAP2, PRR11, PRR12, PRR13, PRR14, PRR14L, PRR18, PRR25, PRR3, PRR30, PRR4, PRR5-ARHGAP8, PRR5L, PRR7, PRRC1,
PRRC2B, PRRC2C, PRRG1, PRRG3, PRRT1, PRRT2, PRRT3, PRRX1, PRSS1, PRSS23, PRSS3, PRSS8, PRTFDC1, PRTG, PRTN3, PRUNE1, PRUNE2, PRX, PRXL2B, PSAP, PSAT1, PSD2, PSD3, PSD4, PSEN1,
PSEN2, PSENEN, PSG11, PSG4, PSG5, PSG6, PSG9, PSIP1, PSKH1, PSMA1, PSMA2, PSMA3, PSMA4, PSMA5, PSMA6, PSMA7, PSMA8, PSMB1, PSMB10, PSMB11, PSMB2, PSMB3, PSMB4, PSMB5, PSMB6,
PSMB7, PSMB8, PSMB9, PSMC1, PSMC2, PSMC3, PSMC3IP, PSMC4, PSMC5, PSMC6, PSMD1, PSMD10, PSMD11, PSMD12, PSMD13, PSMD14, PSMD2, PSMD3, PSMD4, PSMD5, PSMD6, PSMD7, PSMD8, PSMD9, PSME1,
PSME2, PSME3, PSME3IP1, PSME4, PSMF1, PSMG1, PSMG3, PSPC1, PSPH, PSRC1, PSTPIP2, PTBP1, PTBP2, PTBP3, PTCD1, PTCD3, PTCH1, PTDSS1, PTDSS2, PTEN, PTER, PTGDR, PTGDS, PTGER1, PTGER4,
PTGES, PTGES2, PTGES3, PTGES3L-AARSD1, PTGFRN, PTGIR, PTGIS, PTGR1, PTGR2, PTGR3, PTGS1, PTGS2, PTH1R, PTK2, PTK2B, PTK7, PTMA, PTMS, PTN, PTOV1, PTP4A1, PTP4A2, PTPA, PTPDC1, PTPMT1,
PTPN1, PTPN11, PTPN12, PTPN13, PTPN14, PTPN18, PTPN21, PTPN23, PTPN4, PTPN5, PTPN6, PTPN7, PTPN9, PTPRA, PTPRB, PTPRC, PTPRCAP, PTPRD, PTPRE, PTPRF, PTPRG, PTPRH, PTPRJ, PTPRK, PTPRM,
PTPRN, PTPRN2, PTPRS, PTPRU, PTPRZ1, PTRH1, PTRH2, PTRHD1, PTS, PTTG1IP, PUDP, PUF60, PUM1, PUM2, PURA, PURB, PURG, PUS3, PUSL1, PVALB, PVR, PWP1, PWP2, PWWP2A, PWWP3B,
PXDC1, PXDN, PXK, PXMP2, PXN, PXYLP1, PYCARD, PYCR1, PYCR2, PYCR3, PYGB, PYGL, PYGM, PYHIN1, PYM1, PYROXD1, PYROXD2, PYURF, PZP, Q8N843, Q8NAT4, Q9H388, Q9H3B6, Q9H3C3, Q9HAZ8,
QARS, QDPR, QKI, QNG1, QPCTL, QPRT, QRICH1, QRSL1, QSER1, QSOX1, QTMAN, QTRT1, R3HCC1, R3HDM1, R3HDM4, RAB10, RAB11A, RAB11B, RAB11FIP2, RAB11FIP3, RAB11FIP5, RAB12, RAB13, RAB14, RAB15,
RAB18, RAB19, RAB1A, RAB1B, RAB20, RAB21, RAB22A, RAB23, RAB24, RAB25, RAB26, RAB27A, RAB28, RAB29, RAB2A, RAB2B, RAB30, RAB31, RAB32, RAB33A, RAB33B, RAB34, RAB35, RAB38, RAB39A,
RAB39B, RAB3A, RAB3B, RAB3C, RAB3D, RAB3GAP1, RAB3GAP2, RAB3IL1, RAB3IP, RAB40B, RAB40C, RAB41, RAB4A, RAB4B, RAB4BP, RAB5A, RAB5B, RAB5C, RAB6A, RAB6B, RAB6C, RAB7A, RAB8A, RAB8B, RAB9A,
RAB9B, RABAC1, RABEP1, RABEP2, RABEPK, RABGAP1, RABGAP1L, RABGGTA, RABGGTB, RABIF, RABL2A, RABL2B, RABL3, RABL6, RAC1, RAC2, RAC3, RACGAP1, RACK1, RAD1, RAD17, RAD18, RAD21, RAD21L1, RAD23A,
RAD23B, RAD50, RAD51B, RAD51D, RAD52, RAD54L, RAD54L2, RAE1, RAF1, RAI1, RAI14, RALA, RALB, RALBP1, RALGAPA1, RALGAPA2, RALGAPB, RALGDS, RALGPS1, RALGPS2, RALY, RALYL, RAMP1, RAMP2, RAMP3,
RAN, RANBP1, RANBP10, RANBP2, RANBP3, RANBP3L, RANBP6, RANBP9, RANGAP1, RANGRF, RAP1A, RAP1B, RAP1GAP, RAP1GAP2, RAP1GDS1, RAP2A, RAP2B, RAP2C, RAPGEF2, RAPGEF3, RAPGEF4, RAPGEF5, RAPGEFL1, RAPH1, RARA,
RARG, RARRES2, RARS1, RASA1, RASA2, RASA3, RASA4, RASA4B, RASAL2, RASD1, RASGEF1A, RASGEF1B, RASGEF1C, RASGRF1, RASGRF2, RASGRP1, RASGRP3, RASL10B, RASL12, RASSF1, RASSF2, RASSF3, RASSF4, RASSF5, RASSF8,
RAVER2, RB1, RB1CC1, RBAK, RBBP4, RBBP5, RBBP6, RBBP7, RBBP9, RBCK1, RBFA, RBFOX2, RBKS, RBL1, RBL2, RBM10, RBM11, RBM12, RBM12B, RBM12B-AS1, RBM14, RBM15, RBM15B, RBM17, RBM18,
RBM19, RBM20, RBM22, RBM23, RBM25, RBM26, RBM27, RBM28, RBM3, RBM34, RBM39, RBM41, RBM42, RBM47, RBM48, RBM4B, RBM5, RBM6, RBM7, RBM8A, RBMS1, RBMS2, RBMS3, RBMX, RBMXL1,
RBMXL2, RBMXL3, RBP1, RBP2, RBP4, RBP7, RBPJ, RBPMS, RBSN, RC3H1, RCAN1, RCAN2, RCAN3, RCBTB1, RCBTB2, RCC1, RCC1L, RCC2, RCHY1, RCL1, RCN1, RCN2, RCN3, RCOR1, RCOR3,
RCSD1, RDH10, RDH11, RDH12, RDH13, RDH14, RDX, REC8, RECK, RECQL, RECQL5, REEP1, REEP2, REEP5, REEP6, REG1A, REG1B, REG3A, REG3G, REL, RELA, RELB, RELCH, RELL1, RELL2,
RELT, REM2, RENBP, REPIN1, REPS1, REPS2, RER1, RERE, REST, RET, RETREG1, RETREG2, RETREG3, RETSAT, REV1, REV3L, REX1BD, REXO1, REXO2, REXO4, RFC1, RFC2, RFC5, RFFL, RFK,
RFNG, RFPL1, RFPL2, RFT1, RFTN1, RFTN2, RFX1, RFX4, RFX5, RFX7, RFXANK, RGCC, RGL1, RGMA, RGMB, RGN, RGPD1, RGPD2, RGPD3, RGPD4, RGPD5, RGPD6, RGPD8, RGS1, RGS10,
RGS11, RGS16, RGS2, RGS20, RGS3, RGS4, RGS5, RGS6, RGS7, RGS7BP, RGS9, RHAG, RHBDD1, RHBDD2, RHBDD3, RHBDF2, RHBDL2, RHCE, RHD, RHEB, RHNO1, RHOA, RHOB, RHOBTB2, RHOBTB3,
RHOC, RHOG, RHOJ, RHOQ, RHOT1, RHOT2, RHOU, RHPN1, RHPN2, RIC3, RIC8A, RIC8B, RIDA, RIF1, RIGI, RILP, RILPL1, RILPL2, RIMBP2, RIMKLA, RIMKLB, RIMOC1, RIMS3, RIN1, RIN2,
RIN3, RING1, RINT1, RIOK1, RIOK3, RIPK1, RIPK2, RIPOR1, RIPOR2, RIT1, RIT2, RITA1, RLBP1, RLF, RLIG1, RLIM, RMC1, RMDN1, RMDN2, RMDN3, RMI2, RMND1, RMND5A, RMP64, RNASE1,
RNASE3, RNASE4, RNASE6, RNASEH1, RNASEH2A, RNASEH2B, RNASEH2C, RNASEK-C17orf49, RNASEL, RND2, RND3, RNF10, RNF103, RNF11, RNF111, RNF112, RNF114, RNF115, RNF122, RNF123, RNF126, RNF13, RNF130, RNF138, RNF139,
RNF14, RNF141, RNF144A, RNF144B, RNF145, RNF146, RNF149, RNF157, RNF166, RNF167, RNF168, RNF169, RNF17, RNF170, RNF180, RNF181, RNF182, RNF185, RNF187, RNF19A, RNF19B, RNF20, RNF213, RNF214, RNF220,
RNF24, RNF25, RNF26, RNF31, RNF34, RNF38, RNF40, RNF41, RNF43, RNF44, RNF5, RNF7, RNF8, RNFT2, RNGTT, RNH1, RNMT, RNPEP, RNPEPL1, RNPS1, RO60, ROBO1, ROBO2, ROBO3, ROCK1,
ROCK2, ROGDI, ROM1, ROMO1, ROPN1, RORA, RP1, RP1-241P17, RP2, RPA1, RPA2, RPA3, RPAIN, RPAP3, RPE, RPF1, RPF2, RPGRIP1, RPGRIP1L, RPH3A, RPIA, RPL10, RPL10A, RPL10L, RPL11,
RPL12, RPL13, RPL13A, RPL14, RPL15, RPL17-C18orf32, RPL18, RPL18A, RPL19, RPL21, RPL22, RPL23, RPL23A, RPL24, RPL26, RPL26L1, RPL27, RPL27A, RPL28, RPL29, RPL3, RPL30, RPL31, RPL32, RPL34,
RPL35, RPL35A, RPL36, RPL36A, RPL36AL, RPL37, RPL37A, RPL38, RPL39, RPL39L, RPL3L, RPL4, RPL41, RPL5, RPL6, RPL7, RPL7A, RPL8, RPL9, RPLP0, RPLP1, RPLP2, RPN1, RPN2, RPP21,
RPP25, RPP25L, RPRD1A, RPRD1B, RPRD2, RPS10, RPS11, RPS12, RPS13, RPS14, RPS15, RPS15A, RPS16, RPS17, RPS18, RPS19, RPS19BP1, RPS2, RPS20, RPS21, RPS23, RPS24, RPS25, RPS26, RPS27,
RPS27A, RPS27L, RPS28, RPS29, RPS3, RPS3A, RPS4X, RPS4Y1, RPS4Y2, RPS5, RPS6, RPS6KA1, RPS6KA2, RPS6KA3, RPS6KA4, RPS6KA5, RPS6KA6, RPS6KB1, RPS6KB2, RPS6KC1, RPS7, RPS8, RPS9, RPSA, RPSA2,
RPTOR, RPUSD3, RRAD, RRAGA, RRAGB, RRAGC, RRAGD, RRAS, RRAS2, RRBP1, RREB1, RRM1, RRM2, RRM2B, RRN3, RRP12, RRP36, RRP8, RRP9, RRS1, RSAD1, RSBN1, RSBN1L, RSF1, RSL1D1,
RSL24D1, RSPH3, RSPH4A, RSPRY1, RSRC1, RSRC2, RSRP1, RSU1, RTBDN, RTCA, RTCB, RTEL1-TNFRSF6B, RTF1, RTF2, RTKN, RTL3, RTL6, RTL8A, RTL8B, RTL8C, RTL9, RTN1, RTN2, RTN3, RTN4,
RTN4IP1, RTN4RL2, RTRAF, RTTN, RUBCN, RUBCNL, RUFY1, RUFY2, RUFY3, RUNDC1, RUNDC3A, RUNDC3B, RUNX1, RUNX1T1, RUSC1, RUSC2, RUSF1, RUVBL1, RUVBL2, RWDD1, RWDD2A, RWDD2B, RWDD4, RXRA, RXRB,
RXRG, RYBP, RYK, RYR1, RYR2, RYR3, S100A1, S100A10, S100A11, S100A13, S100A14, S100A16, S100A2, S100A4, S100A6, S100A8, S100A9, S100B, S100PBP, S1PR1, S1PR5, SAA1, SAA2, SAA4, SACM1L,
SACS, SAE1, SAFB, SAFB2, SAG, SAGE1, SALL1, SALL2, SALL4, SAMD1, SAMD10, SAMD14, SAMD4A, SAMD4B, SAMD8, SAMD9, SAMD9L, SAMHD1, SAMM50, SAMSN1, SANBR, SAP130, SAP18, SAP30, SAP30BP,
SAP30L, SAPCD2, SAR1A, SAR1B, SARAF, SARDH, SARM1, SARNP, SARS1, SARS2, SART1, SART3, SASH1, SASH3, SAT1, SAT2, SATB1, SATL1, SAV1, SAXO6, SBDS, SBF1, SBF2, SBNO2, SBSPON,
SC5D, SCAF1, SCAF11, SCAF4, SCAF8, SCAMP2, SCAMP3, SCAMP4, SCAMP5, SCAND1, SCAP, SCAPER, SCARA3, SCARA5, SCARB1, SCARB2, SCARF2, SCCPDH, SCD, SCD5, SCFD1, SCFD2, SCG2, SCG3, SCG5,
SCIN, SCLT1, SCLY, SCMH1, SCN1A, SCN1B, SCN2B, SCN4B, SCN5A, SCN7A, SCN8A, SCNM1, SCNN1A, SCO1, SCO2, SCP2, SCPEP1, SCRG1, SCRIB, SCRN1, SCRN2, SCRN3, SCUBE1, SCUBE2, SCUBE3,
SCYL1, SCYL2, SCYL3, SDAD1, SDC2, SDC3, SDC4, SDCBP, SDCCAG8, SDE2, SDF2, SDF2L1, SDF4, SDHA, SDHAF2, SDHAF4, SDHB, SDHC, SDHD, SDK1, SDK2, SDR39U1, SDR42E2, SDSL, SEBOX,
SEC11A, SEC11C, SEC13, SEC14L1, SEC14L2, SEC14L3, SEC14L5, SEC14L6, SEC16A, SEC22C, SEC23A, SEC23B, SEC23IP, SEC24A, SEC24B, SEC24C, SEC31A, SEC31B, SEC61A1, SEC61A2, SEC61B, SEC61G, SEC62, SEC63, SECISBP2
